Structure: Caap
Species: Caenorhabditis elegans
Database: WormBase anatomy annotations
Description: embryonic cell
Identifier: WBbt:0005921
Parent terms: is a embryonic cell

Genes expressed here (5):
- hcp-3 (Histone H3-like centromeric protein hcp-3): uncertain, WBPaper00005281
- hlh-2 (Helix-loop-helix protein hlh-2): WBPaper00002826
- hnd-1 (Hand transcription factor 1): WBPaper00040986 | uncertain, WBPaper00006002
- pal-1 (Homeobox protein pal-1): WBPaper00040986; WBPaper00004499
- vab-7 (Homeobox protein vab-7): WBPaper00002462

Genes expressed here: WBPaper00040986 (33):
- his-72 (Histone H3.3 type 2)
- nhr-57 (Nuclear hormone receptor family member nhr-57)
- cwn-1 (Protein Wnt-1)
- sdc-2 (Sex determination and dosage compensation protein sdc-2)
- sea-1 (T-box transcription factor 18)
- attf-2 (AT hook Transcription Factor family)
- fkh-4 (Forkhead box protein fkh-4)
- mir-57 (ncRNA)
- pha-4 (Defective pharyngeal development protein 4)
- hmg-11 (HMG)
- die-1 (C2H2-type domain-containing protein)
- egl-27 (Egg-laying defective protein 27;GATA-type domain-containing protein)
- isw-1 (Chromatin-remodeling complex ATPase chain isw-1)
- B0310.2 (C2H2-type domain-containing protein;Putative zinc finger protein B0310.2)
- tbx-8 (T-box transcription factor tbx-8)
- saeg-2 (Suppressor of activated egl-4 protein 2)
- sdz-28 (BTB domain-containing protein)
- lin-13 (Zinc finger protein lin-13)
- lir-2 (C2H2-type domain-containing protein)
- mml-1 (BHLH domain-containing protein;Protein WBSCR14 homolog)
- hmg-1.2 (High mobility group protein 1.2)
- tbx-11 (Putative T-box protein 11)
- skr-8 (Skp1-related protein)
- lsy-27 (Zinc finger protein lsy-27)
- aptf-4 (Transcription factor aptf-4)
- alr-1 (Homeobox ARX homolog alr-1)
- myrf-2 (Myelin regulatory factor homolog 2, N-terminal)
- F16B12.6 (DUF7747 domain-containing protein)
- eef-1A.1 (Elongation factor 1-alpha)
- moe-3 (CCCH-type zinc finger protein moe-3)
- mep-1 (MOG interacting and ectopic P-granules protein 1)
- nhr-2 (Nuclear hormone receptor family member nhr-2)
- ZK185.1 (C2H2-type domain-containing protein;Coiled-coil domain-containing protein 52)
